MRT00033659
Homo sapiens, Probes & Drugs

Targets (5):
- CHEK1 (checkpoint kinase 1): biochemical pActivity 6.63
- CSNK1D (casein kinase 1 delta): biochemical pActivity 6.05
- FGFR1 (fibroblast growth factor receptor 1): biochemical pActivity 5.22
- MAPK15 (mitogen-activated protein kinase 15): biochemical pActivity 6.4
- NEK2 (NIMA related kinase 2): biochemical pActivity 5.7
